KDM5B (lysine demethylase 5B)
Homo sapiens, ChEA3 tissue library, skin

Content: genes co-expressed with the factor in samples of this tissue

Co-expressed genes (300):
JARID2, STRBP, CXADR, CHD7, ACVR2B, SINHCAF, FNBP1L, CECR2, ZNF462, SALL4, LIN28A, NR6A1, USP9X, MDN1, USP44, WNK3, GRID2, BNIP3P9, RP5-1155K23.4, TRIM71, TET1, KDM6A, HOMER1, JMJD1C, CD24,
FAM169A, UNC5D, STK26, N4BP2, ZNF525, RIMS4, AC124312.1, BEND4, CRIP3, LIN28B, RAB11FIP4, GABRB3, PROKR1, ZNF678, ADAMTS20, ADD2, ANOS1, POU2F1, ANKRD18CP, HLA-DPB2, CGNL1, L1TD1, MED12L, ZNF398, KCNG3,
DNMT3B, PCDHA11, HMGCR, UNC13A, VWDE, N4BP3, FZD5, UBR5, ZNF121, ZNF589, ADCY2, TUNAR, PRKX, MAP7, PAWR, VRTN, ZIC5, CNTNAP2, JADE1, PANK3, APELA, NLN, FREM2, ARID3B, PHC1,
TERF1, IGF2BP1, CRIPTO, RBM12B, DCP2, TAFA4, ATF7IP, RP5-862P8.2, FHIP1A, TMEM178B, ZFP42, CAMKV, SEPHS1, NFE2L3, SALL2, ARFGEF1, LIG3, PHC1P1, KIF1A, SYT6, ZDHHC19, PDE9A, JAKMIP2, SNRPN, TDRP,
SYT4, OTX2, VASH2, LRP6, RP11-255A11.4, MEX3C, CRYGEP, DPPA4, NMRK2, TMEM132B, EPB41, KLHDC7A, RCOR2, RP11-554D14.2, SP4, AASS, HSD17B4, IL17RD, PDE7A, FAR2P2, STOX2, EPHA1, GABRA5, VSNL1, KLKB1,
NANOG, ADGRV1, YBX2, ZNF532, MATR3, GALNT17, ZIC3, ZNF204P, GLDC, CYYR1, RASL11B, PLA2G3, HTR7, ZNF730, AFDN, ZNF43, PCDHAC1, ACACA, TMEM196, ABHD12B, PHF21B, SCN4A, NUFIP2, KIF5C, SELENOI,
CTD-2561J22.2, LRRC3B, AK4, CPSF6, NLGN4X, NAP1L3, POLR3G, TTC9, PODXL, DUSP16, TEX15, MTX3, RAB3C, TRIM33, DGKK, SYT1, ZNF107, CNMD, GABRQ, CHD8, PDZD4, RP11-524C21.1, MTRNR2L12, PRKCI, SLC7A3,
LRBA, ZNF770, TRIM24, MFSD6L, PUM1, BCL9, CALB1, ZIC2, IQGAP2, MSH2, ZMYM2, FZD3, RIMKLB, ZNF732, PPM1B, JPH3, ZDHHC22, ARHGAP19, SEMA6A, PRM1, FAM131B, OGDHL, RBM27, NSD1, CBX2,
LL0XNC01-16G2.1, LARP7, GRPR, ZNF92, PIPOX, PRDM14, CHST4, PAIP2B, F11R, PIK3C2A, ADGRL1, RAB17, HTR2C, SLC2A3, PSIP1, ENTREP2, CACNA1I, FAT3, SMARCA5, KIRREL2, NKAIN1, MBTD1, IGF2BP3, PIM2, COBL,
LHFPL4, BRWD3, RIMS3, FGFR4, SMARCC1, SYT2, CALCR, RP1-302G2.5, PROM1, LRAT, CENPVL1, RP11-141O19.1, G3BP1, ZSCAN10, KDR, BNIP3P22, ICE1, TUBB2B, LRFN2, LRRN1, FAM184A, ZNF850, STRN, NNAT, CELF1,
RP11-520B13.8, CCDC88C, H1-3, IGSF21, ZNF649, PHF3, KCNK5, FGFR2, ZNF253, CHD6, FRAS1, PARG, ARL5B, TOP2B, ATL2, ARFGEF3, CCNJ, ZNF714, DIAPH2, GLT1D1, ZNF423, TEK, JPH4, E2F5, ADGRL2,
C16orf96, CD2AP, PPP2R2B, AGTPBP1, AIF1L, PREX2, CCND2, TCERG1, MYCN, ADCYAP1R1, RP11-255H23.2, BTAF1, MYSM1, KDM1A, UCMA, KLHL23, ADCY8, ALPK3, RBM12, KCTD8, EDA, ECPAS, CCDC92B, ROBO1, FAM163B
